Organism: Rattus norvegicus
Source: miEAA, GO Annotations indirect mature

microRNAs (7):
rno-miR-15b-5p rno-miR-193b-3p rno-miR-182 rno-miR-34a-5p rno-miR-1-3p rno-miR-16-5p rno-miR-96-5p

microRNA set: melanocyte differentiation (GO:0030318)
